Set: PMC4219743-pone.0111637.s001.xlsx-D DiffQ0 05common-Elements Only In Let-7 Down
Species: Homo sapiens
Database: Enrichr library Rummagene signatures
Study: PMC4219743
Set type: gene sets mined from supplementary tables of open-access papers
Resource: https://rummagene.com/

Labelled down (1321):
AAAS, AAMDC, AARS2, AARSD1, AASS, ABCB9, ABCE1, ABHD11, ABHD2, ABT1, ACACA, ACAD9, ACBD7, ACOT8, ACP1, ACP6, ACSL4, ACTR1B, ACTR3, ACVR1B, ADCK1, ADCY3, ADGRL1, ADIPOR1, ADNP2,
ADORA3, ADRA2B, ADSL, ADSS2, AEN, AFP, AGK, AGMAT, AGO3, AHCTF1, AHSG, AIF1L, AJAP1, AKAP12, AKNA, AKR1A1, ALAD, ALDH1L2, ALG3, ALKBH1, ALKBH2, AMPD2, AMT, ANAPC13, ANKLE1,
ANKRD10, ANKRD46, AP1M1, AP1S1, AP2B1, APEH, APEX2, APH1A, APOC1, APRT, ARAP3, ARF1, ARG2, ARHGAP33, ARHGAP8, ARHGEF10, ARHGEF2, ARIH2, ARL5A, ARL6IP4, ARMC6, ARMC8, ARMCX6, ARV1, ASAP1,
ASAP3, ASF1B, ASGR1, ASNS, ASTE1, ATAT1, ATP5IF1, ATP5MJ, ATP5PB, ATP6V1B2, ATP6V1F, ATP6V1G1, ATP8B2, ATPAF1, ATRIP, ATXN3, AUNIP, AUP1, AURKA, AURKB, B3GAT3, B4GALT2, BAD, BAK1, BAP1,
BATF3, BBLN, BCAT2, BCCIP, BCKDK, BCL2L12, BCOR, BDKRB2, BDNF, BEX1, BEX2, BIRC5, BLM, BLMH, BLOC1S1, BLOC1S4, BLOC1S5, BMERB1, BNIP5, BOLA2, BOLA2B, BOLA3, BOP1, BRIX1, BRMS1,
BSCL2, BST2, BTF3L4, BTN2A1, BTN2A2, BTN2A3P, BUB1B, BUD23, CA12, CA14, CA4, CACHD1, CALML4, CAMKV, CAPZB, CBARP, CBL, CCDC136, CCDC172, CCDC25, CCDC34, CCDC51, CCDC71, CCKBR, CCL26,
CCNA1, CCNA2, CCNB1, CCNF, CCT5, CD19, CD24, CD74, CD9, CDC20, CDC34, CDC45, CDC6, CDC7, CDCA4, CDCA7, CDCA8, CDH20, CDK18, CDK9, CDKAL1, CDT1, CDV3, CELA2A, CELA2B,
CEND1, CENPK, CENPM, CENPN, CENPU, CEP135, CEP85, CERS2, CES3, CFL1, CHAT, CHCHD1, CHCHD10, CHCHD4, CHCHD6, CHD7, CHEK1, CHEK2, CHFR, CHMP6, CHRAC1, CHSY1, CHTF8, CIAO2A, CIAPIN1,
CKS1B, CKS2, CLDN14, CLMP, CLN6, CLP1, CLTA, CMAS, CMSS1, CMTM4, CMTM7, CNBP, CNIH1, CNOT11, CNPY2, CNTRL, COA3, COA4, COLEC11, COMMD6, COMTD1, COPS7B, COQ10B, COQ3, CORO2A,
COX10, COX17, COX8A, CPEB1, CPSF1, CPSF4, CPT2, CRYBA4, CRYBB2, CSF2RA, CSTB, CTPS1, CTPS2, CTSL, CTSV, CTU2, CUL1, CWC27, CYB5A, CYB5R3, CYCS, CYP2S1, CYREN, CYSTM1, DAZAP1,
DCAF11, DCPS, DCTPP1, DCUN1D5, DDA1, DDX19A, DDX19B, DDX28, DDX50, DDX54, DEDD, DEFB119, DEPDC1B, DERPC, DET1, DFFA, DGLUCY, DGUOK, DHCR24, DHTKD1, DHX30, DHX37, DIMT1, DIPK1B, DKC1,
DLEC1, DNAH5, DNAI4, DNALI1, DNMT3A, DNPH1, DNTTIP1, DPAGT1, DPCD, DPF1, DPH3, DPH3P1, DPH5, DPM2, DPP3, DPP9, DSCC1, DSG2, DSN1, DTD1, DUS2, DUSP6, DUT, DYRK4, E2F4,
E2F5, E2F6, EBAG9, ECE2, ECI2, ECPAS, EDC3, EDF1, EEF2K, EEF2KMT, EEIG2, EFNB1, EHMT2, EIF1AX, EIF1AY, EIF1B, EIF2S2, EIF3A, EIF3K, EIF3M, EIF4E2, EIF4G2, EIF5A, EIF5AL1, ELAVL1,
ELOB, ELOF1, ELOVL4, EMC9, EMG1, ENAH, ENC1, ENSA, ENTHD1, EPHX3, ERCC6L, ERG28, ERN1, ERRFI1, ESPL1, ESRRA, ETFB, ETNK2, ETV2, ETV4, ETV5, EXO1, EXOSC4, EXOSC9, FABP7,
FAF1, FAH, FAHD1, FAIM, FAM110D, FAM133A, FAM133B, FAM216A, FAM222B, FAM241B, FAM50B, FAM86B1, FAM86B2, FANCB, FANCD2, FANCG, FANCI, FANCM, FARP1, FARSA, FASTK, FASTKD3, FASTKD4, FBL, FBXL6,
FBXO22, FBXO42, FGF12, FGFR3, FGFRL1, FH, FIBP, FIS1, FJX1, FKBP2, FKBP4, FKBP5, FKBPL, FLNB, FOXA2, FOXA3, FOXK2, FOXM1, FOXO4, FOXRED1, FRAT2, FTSJ1, FUNDC1, FXN, FXYD5,
FZD2, GABRR1, GALE, GALK1, GALNT16, GALR2, GAPDH, GBGT1, GBX2, GCDH, GCN1, GDI2, GEMIN6, GFOD1, GFRA1, GGA3, GINS2, GINS3, GLB1, GLDC, GLI1, GLI2, GLMN, GLOD4, GLS,
GLS2, GLT1D1, GMNN, GMPPB, GMPR2, GNG3, GNG5, GNG5B, GNL2, GNL3, GNPNAT1, GOLT1A, GON4L, GOPC, GPATCH3, GPATCH4, GPC2, GPR26, GPR27, GPR3, GPS2, GRIK4, GSN, GSTCD, GSTO1,
GSTO2, GSTZ1, GTPBP3, GTPBP4, H1-0, H1-2, H1-4, H2AC18, H2AC19, H2AC20, H2AC4, H2AC8, H2AJ, H2BC11, H2BC13, H2BC5, H3C13, H3C14, H3C15, H4C1, H4C11, H4C12, H4C13, H4C14, H4C15,
H4C16, H4C2, H4C3, H4C4, H4C5, H4C6, H4C8, H4C9, HACD2, HAUS4, HAUS7, HAUS8, HCAR2, HCAR3, HDAC2, HDDC3, HDHD5, HEYL, HIC2, HIGD2A, HIGD2B, HILPDA, HIP1, HMGA1, HMGA2,
HMMR, HNRNPA1, HNRNPA1L2, HNRNPA1L3, HNRNPAB, HNRNPC, HNRNPCL1, HNRNPCL2, HNRNPCL4, HOXA6, HOXD12, HPRT1, HROB, HSCB, HSD17B8, HSPA5, HTRA2, IBSP, IER3, IFT27, IGF2BP1, IGFBP2, IGFLR1, IGHMBP2, IGSF5,
IGSF9, IKBKG, IL10, IMP4, IMPDH1, IMPDH2, IP6K3, IPO4, IRAK2, IRX1, ISCA2, ISLR2, ITLN1, ITLN2, ITPR3, JADE1, JARID2, KAT5, KATNB1, KCNA7, KCNH2, KCNJ5, KCNK5, KCNQ1, KCTD17,
KDF1, KHDC1, KHDC1L, KIAA0586, KIF11, KIF18A, KIF1C, KIF23, KIF2C, KIF3C, KIFC1, KLC1, KLHDC8A, KLHL20, KLHL3, KNSTRN, KPNA2, KRI1, KRT10, KRT18, KRTCAP2, KRTDAP, KXD1, KY, KYAT1,
LAMA1, LAMTOR2, LARS2, LBP, LCK, LCMT1, LDHA, LDHB, LEPROTL1, LHX6, LIAS, LIN28A, LIN28B, LIPG, LMAN2, LMBR1L, LMNB1, LOXHD1, LOXL3, LPCAT4, LRCH4, LRIG1, LRR1, LRRC14, LRRC20,
LRRC47, LRRC61, LRRCC1, LSM10, LY6G6C, LYPLA2, LYSMD1, MACROH2A1, MACROH2A2, MAF1, MAGOH, MAK16, MALSU1, MAP2K3, MAPK6, MAPKAP1, MAPRE1, MAST4, MATK, MATR3, MAZ, MCEE, MCM10, MCM3, MCM4,
MCM5, MCM7, MCM8, MCOLN2, MCRIP2, MDC1, MDFI, MDP1, MEA1, MED16, MED19, MED28, MED30, MED6, MED8, MEF2D, MEIS2, MEST, METAP1D, METTL1, METTL17, METTL21A, METTL23, METTL26, MFAP2,
MGAM, MGME1, MICA, MICB, MID1IP1, MIER2, MIF4GD, MIS18A, MIS18BP1, MLEC, MLH1, MMACHC, MOB4, MON1B, MPI, MPST, MRM3, MRPL10, MRPL12, MRPL15, MRPL16, MRPL17, MRPL20, MRPL21, MRPL22,
MRPL24, MRPL30, MRPL34, MRPL36, MRPL38, MRPL4, MRPL47, MRPL52, MRPL53, MRPL58, MRPS16, MRPS17, MRPS18A, MRPS2, MRPS21, MRPS26, MRPS35, MRRF, MSANTD4, MSC, MTF2, MTG1, MTHFD1, MTHFD1L, MTHFD2,
MTREX, MTX2, MUTYH, MVK, MYCBP, MYCL, MYCLP1, MYCN, MYH6, MYO19, MYOZ3, N4BP3, NAA10, NAA60, NAE1, NAP1L1, NASP, NAT14, NAT9, NAV1, NCAPD3, NCAPH2, NCEH1, NDOR1, NDUFA9,
NDUFAF3, NDUFAF5, NDUFB10, NDUFB11, NDUFB7, NDUFC2, NDUFC2-KCTD14, NDUFS3, NDUFS5, NEK10, NEK2, NELFE, NFE2L3, NFKBIB, NHLRC3, NIFK, NIP7, NIPA2, NIPSNAP1, NLRP12, NME1-NME2, NME2, NME2P1, NME4, NME6,
NMRAL1, NMU, NOB1, NOC4L, NOCT, NOL11, NOL6, NOP16, NOP56, NOVA1, NPM3, NR2C2AP, NRM, NSF, NSFL1C, NSMCE2, NSMCE4A, NSUN5, NSUN5P2, NT5C3B, NT5DC2, NTHL1, NUCKS1, NUFIP1, NUP205,
NUP54, NUP88, OARD1, OFD1, OGG1, OLFM1, OR13A1, OR2T1, OR52A5, ORC1, OSTC, OTUD6B, OXA1L, OXLD1, P2RX4, P4HTM, PABPC1, PABPC3, PABPC4, PAGR1, PAICS, PAK1, PARL, PARP8, PARPBP,
PBX2, PCBP4, PCED1B, PCGF2, PCID2, PCNA, PCP4, PCSK9, PCYT2, PDCD5, PDLIM1, PDLIM7, PDPR, PDSS1, PDSS2, PDZD2, PELI1, PELP1, PES1, PEX11A, PF4, PF4V1, PGAP3, PGBD5, PGRMC1,
PHACTR4, PHF19, PHF5A, PHKA1, PIAS1, PIGC, PIGM, PIGS, PIGU, PIH1D1, PIP4K2C, PKMYT1, PLA2G3, PLAAT1, PLAGL2, PLCXD1, PLEKHA5, PLEKHG4, PLK1, PLLP, PLN, PLP1, PLPP5, PLSCR1, PMEL,
PMPCA, PNKD, PNMA2, PNPLA5, PNPO, POC1A, PODXL2, POLA1, POLD1, POLE2, POLR1D, POLR1H, POLR2F, POLR2J, POLR2J2, POLR2J3, POLR2L, POLR3F, POLR3H, POLR3K, POP5, POU2F1, PPAT, PPFIA1, PPIA,
PPOX, PPP1R35, PPP2R2B, PPRC1, PQBP1, PRADC1, PRDM14, PRELID1, PRIM1, PRKAA1, PRKAR2A, PRKCB, PRKCQ, PRMT1, PROSER1, PRPF19, PRPS1, PRR11, PRR14, PRRT2, PRRT3, PRUNE2, PSENEN, PSMA3, PSMC3,
PSMC4, PSMC5, PSME2, PTGES2, PTGES3, PTGES3L-AARSD1, PTPN2, PTPRZ1, PTTG1, PTTG2, PTTG3P, PUDP, PUS1, PXDN, PXMP4, QDPR, QTRT2, R3HDM1, RAB21, RAB38, RAB5C, RABEPK, RABGGTB, RAD54L, RAP2C,
RBBP7, RBFOX2, RBM45, RBP1, RBPMS, RBX1, RCC1, RCOR2, REPIN1, REXO1, RFC1, RFC2, RFC3, RFC4, RFT1, RFWD3, RGS19, RHOG, RHOT1, RIPK3, RMI2, RMND5B, RNASEH1, RNASEH2A, RNF126,
RNF170, RNF220, RNF26, RNF44, RNF5, RNF8, RNH1, RP9, RPAP1, RPF1, RPL13A, RPL14, RPL21, RPL28, RPL31, RPL34, RPL36A, RPL37A, RPL37AP8, RPL39L, RPL6, RPP25, RPP25L, RPRM, RPS15A,
RPS19, RPS27, RPS28, RPS29, RPS6KB2, RPS7, RPUSD2, RPUSD3, RRM2, RRP12, RRP15, RRP1B, RRP8, RRP9, RTKN, RTN4IP1, RTP1, RUVBL1, SAAL1, SALL2, SALL4, SAP30BP, SARS2, SAXO6, SCAMP3,
SCAMP5, SCMH1, SCYL1, SDHAF1, SDHAF3, SDHC, SEC11C, SEC24C, SELENOK, SEMA4A, SEPHS1, SEPTIN4, SERPINH1, SF3A3, SF3B6, SFPQ, SFRP1, SFSWAP, SH3BGRL2, SH3BP1, SH3GL1, SH3GL3, SH3RF2, SHKBP1, SHROOM3,
SIGMAR1, SIK3, SKP2, SLC12A9, SLC16A9, SLC19A1, SLC1A5, SLC25A10, SLC25A11, SLC25A13, SLC25A51, SLC25A52, SLC29A1, SLC29A2, SLC2A14, SLC2A3, SLC35F3, SLC35H1, SLC37A1, SLC37A3, SLC37A4, SLC38A9, SLC39A7, SLC45A1, SLC4A11,
SLC4A1AP, SLC4A5, SLC5A6, SLC61A1, SLC7A4, SLIRP, SLX1A, SLX1B, SMAGP, SMAP2, SMARCAD1, SMARCC1, SMARCD1, SMC4, SMCO4, SMIM11, SMIM19, SMOX, SMUG1, SNF8, SNRNP200, SNRPD3, SNRPF, SNU13, SNX5,
SOX2, SP1, SPAG5, SPATA9, SPATC1L, SPC24, SPEF1, SPINK1, SPINK2, SPINT1, SPNS1, SPRED2, SPRING1, SPRY4, SPRYD3, SPRYD4, SPRYD7, SRA1, SRD5A1, SRF, SRM, SRRD, SSNA1, ST6GALNAC4, ST7,
STAMBPL1, STAP2, STARD3NL, STIMATE, STK33, STK38L, STK40, STRA6, SUGP1, SUMO2, SUPT4H1, SUV39H1, SYNCRIP, SYNGR3, SYT13, SYT6, SYT7, TACC2, TACC3, TAF10, TARBP2, TASP1, TBCE, TBPL1, TBX21,
TCEAL5, TCERG1, TCF7L1, TCF7L2, TCP1, TEDC1, TEDC2, TENT4A, TESMIN, TEX10, TFPT, TGFBI, THEM4, THOC2, THYN1, TIMM17B, TIMM22, TIMM23, TIMM23B, TIMM8A, TIMM9, TIMP4, TIPIN, TJAP1, TLCD1,
TLX3, TMA7, TMA7B, TMEFF2, TMEM108, TMEM11, TMEM138, TMEM143, TMEM147, TMEM14B, TMEM14C, TMEM14DP, TMEM14EP, TMEM150A, TMEM161A, TMEM167A, TMEM177, TMEM267, TMEM41A, TMEM59L, TMEM69, TMEM8B, TMTC4, TNFAIP1, TNFRSF10A,
TNFRSF10B, TNFRSF10C, TNFRSF10D, TNFRSF8, TOE1, TOMM40, TOP3A, TPD52L1, TPP2, TRAF5, TRAP1, TRAPPC1, TRERF1, TRIB3, TRIM27, TRIM6, TRIM71, TRIP13, TRIT1, TRMT1, TSEN15, TSEN2, TSFM, TTC9C, TTI1,
TTLL12, TTLL13, TTLL4, TUBB, TUBD1, TUFM, TUSC2, TXLNA, TXNIP, U2AF1, UBA52, UBALD2, UBE2C, UBE2D2, UBE2D3, UBE2J2, UBE2L3, UBE2L5, UBE2L6, UBE2M, UBE2T, UBE4B, UBIAD1, UBXN1, UCHL3,
UCK2, UCP2, UFSP2, UGCG, UNC119, UNG, UPK1A, UQCC1, UQCR10, UQCR11, UQCRC1, URM1, USF1, USP10, UTP15, UTP4, UTP6, UXS1, VAC14, VASH2, VKORC1, VMA12, VOPP1, VPS25, VPS33A,
WBP1, WDPCP, WDR20, WDR24, WDR45, WDR46, WDR74, WNT3A, XKR8, XPO4, XPO5, XPR1, XRCC3, XYLT2, YAE1, YAF2, YARS2, YDJC, YEATS4, YIF1A, YIPF1, YY1AP1, ZBED5, ZBTB39, ZBTB40,
ZC3H10, ZC3H3, ZC3HAV1, ZCCHC12, ZCCHC18, ZCCHC3, ZCCHC9, ZDHHC16, ZDHHC19, ZDHHC3, ZFP36L1, ZFP42, ZFYVE26, ZKSCAN3, ZKSCAN4, ZNF202, ZNF22, ZNF263, ZNF280B, ZNF483, ZNF511, ZNF512, ZNF512B, ZNF513, ZNF593,
ZNF648, ZNF689, ZNF691, ZNF784, ZNF787, ZNF827, ZNF839, ZNG1A, ZNG1B, ZNG1C, ZNG1E, ZNG1F, ZNHIT1, ZNHIT3, ZNRD2, ZPR1, ZSCAN29, ZSWIM1, ZWILCH, ZWINT, ZYX
